Organism: Mus musculus
Source: PathWhiz, Enrichment Map gene sets
Note: members projected from human orthologs

Genes (17):
- Bad (BCL2-associated agonist of cell death)
- Bcl2l1 (BCL2-like 1)
- Cbl (Cbl proto-oncogene)
- Cdkn1b (cyclin dependent kinase inhibitor 1B)
- Crk (Crk proto-oncogene, adaptor protein)
- Crkl (Crk like proto-oncogene, adaptor protein)
- Gab2 (growth factor receptor bound protein 2-associated protein 2)
- Grb2 (growth factor receptor bound protein 2)
- Jak2 (Janus kinase 2)
- Mdm2 (MDM2 proto-oncogene)
- Mtor (mechanistic target of rapamycin kinase)
- Myc (Myc proto-oncogene, bHLH transcription factor)
- Pik3r1 (phosphoinositide-3-kinase regulatory subunit 1)
- Skp2 (S-phase kinase-associated protein 2)
- Sos1 (SOS Ras/Rac guanine nucleotide exchange factor 1)
- Stat5a (signal transducer and activator of transcription 5A)
- Trp53 (transformation related protein 53)

Pathway: Bafetinib Inhibition of BCR-ABL
Identifier: PW032597
